# NSC56310

Organism: Homo sapiens
Source: DSigDB
Evidence: PubChem bioassay activity

Targets (15):
- NR5A1 (nuclear receptor subfamily 5 group A member 1)
- OPRD1 (opioid receptor delta 1)
- NR2F2 (nuclear receptor subfamily 2 group F member 2)
- NR5A2 (nuclear receptor subfamily 5 group A member 2)
- PAX8 (paired box 8)
- NFE2L2 (NFE2 like bZIP transcription factor 2): Potency 0.2593 uM
- OPRM1 (opioid receptor mu 1)
- CFTR (CF transmembrane conductance regulator)
- MITF (melanocyte inducing transcription factor)
- NR2E3 (nuclear receptor subfamily 2 group E member 3)
- TDP1 (tyrosyl-DNA phosphodiesterase 1): Potency 0.1836 uM; Potency 0.5805 uM
- PRNP (prion protein (Kanno blood group))
- NCOA3 (nuclear receptor coactivator 3)
- SMAD3 (SMAD family member 3): Potency 0.058 uM
- IL1B (interleukin 1 beta)
